# GO0021819 layer formation in cerebral cortex

Organism: Homo sapiens
Source: miEAA, miRWalk GO mature

microRNAs (13):
- hsa-miR-100-5p
- hsa-miR-101-3p
- hsa-miR-106b-5p
- hsa-miR-130b-3p
- hsa-miR-155-5p
- hsa-miR-18a-5p
- hsa-miR-192-5p
- hsa-miR-196b-5p
- hsa-miR-19b-3p
- hsa-miR-215-5p
- hsa-miR-26b-5p
- hsa-miR-30b-5p
- hsa-miR-375-3p
